# MP_ABNORMAL_AIRWAY_RESISTANCE

Organism: Mus musculus
Source: MSigDB 2026.2.Mm, Mammalian Phenotype Ontology

anomaly in the opposition to flow of air caused by the forces of friction, measured as the ratio of driving pressure to the rate of air flow

Members (56):
Ada, Adamts7, Anxa1, Apbb1ip, Apoe, Aqp5, Asb4, Atp2b1, Barx1, Cav1, Cby1, Ccr4, Cdk7, Ces1c, Clca1, Dcaf15, Ddi2, Enpp1, Fam167a, Fam219a, Fam221a, Fnip1, Fras1, Gtf2ird1, Hspg2,
Ism1, Lamc2, Lamp3, Lpar2, Ltn1, Marchf8, Mpl, Myh11, Napa, Npas3, Npsr1, Pald1, Pamr1, Pla2g4a, Prdm8, Rmrp, Sall3, Serpinb9, Sftpc, Slco4c1, Sox14, Sp7, Stk10, Tbxa2r, Tgfa,
Tpsg1, Traj18, Trex1, Ttll13, Wiz, Zim1

Exact source: MP:0002328
